# triplet codon-amino acid adaptor activity

Organism: Rattus norvegicus
Source: Gene Ontology annotations
Aspect: molecular function
Evidence codes: IEA electronic annotation

The codon binding activity of a tRNA that positions an activated amino acid, mediating its insertion at the correct point in the sequence of a nascent polypeptide chain during protein synthesis.

Genes annotated directly: enables, IEA (67):
- AABR07027810.4
- Acbd7 (acyl-CoA binding domain containing 7)
- ENSRNOG00000062505
- ENSRNOG00000062837
- ENSRNOG00000062965
- ENSRNOG00000063555
- ENSRNOG00000063680
- ENSRNOG00000064330
- ENSRNOG00000064342
- ENSRNOG00000064380
- ENSRNOG00000065197
- ENSRNOG00000065243
- ENSRNOG00000065414
- ENSRNOG00000065455
- ENSRNOG00000065465
- ENSRNOG00000065560
- ENSRNOG00000065584
- ENSRNOG00000065947
- ENSRNOG00000066115
- ENSRNOG00000066143
- ENSRNOG00000066450
- ENSRNOG00000067315
- ENSRNOG00000067543
- ENSRNOG00000067581
- ENSRNOG00000067940
- ENSRNOG00000068713
- ENSRNOG00000068731
- ENSRNOG00000068755
- ENSRNOG00000069159
- ENSRNOG00000069188
- ENSRNOG00000069263
- ENSRNOG00000069279
- ENSRNOG00000069359
- ENSRNOG00000069365
- ENSRNOG00000069588
- ENSRNOG00000069758
- ENSRNOG00000069788
- ENSRNOG00000069871
- ENSRNOG00000070067
- ENSRNOG00000070246
- ENSRNOG00000070276
- ENSRNOG00000070379
- ENSRNOG00000070598
- ENSRNOG00000070699
- ENSRNOG00000070965
- ENSRNOG00000071030
- ENSRNOG00000071088
- ENSRNOG00000071110
- ENSRNOG00000071112
- ENSRNOG00000071151
- Ins2 (insulin 2)
- LOC102547853 (uncharacterized LOC102547853)
- LOC102548189 (uncharacterized LOC102548189)
- LOC102551889 (uncharacterized LOC102551889)
- LOC102554055 (uncharacterized LOC102554055)
- LOC102554669 (uncharacterized LOC102554669)
- LOC102555173 (uncharacterized LOC102555173)
- LOC102555506 (uncharacterized LOC102555506)
- LOC103691053 (uncharacterized LOC103691053)
- LOC108348552 (uncharacterized LOC108348552)
- LOC108350531 (uncharacterized LOC108350531)
- LOC108351200 (uncharacterized LOC108351200)
- RGD1562890 (RGD1562890)
- Selenow (selenoprotein W)
- Sertm2 (serine rich and transmembrane domain containing 2)
- Smim43 (small integral membrane protein 43)
- Snhg7 (small nucleolar RNA host gene 7)

Identifier: GO:0030533
Parent terms: is a mRNA binding; is a molecular adaptor activity
